Organism: Drosophila melanogaster
Source: Alliance of Genome Resources curated wild-type expression

Genes expressed here (3):
- ase (asense): (embryonic stage, RNA in situ) PMID:8565817; (embryonic stage, immunohistochemistry) PMID:8565817
- cas (castor): (embryonic stage 11, immunohistochemistry) PMID:11071757
- hkb (huckebein): (embryonic stage 10, RNA in situ) PMID:11071757

Further genes annotated to more specific terms (24):
run, unc-4, H15, gcm2, Dr, dpn, tap, unpg, klu, kek1, gcm, mid, Dbx, gsb-n, vnd, HGTX, jumu, toy, svp, per, nerfin-1, eg, en, exex

Structure: stage 3 neuroblast
A neuroblast delaminating in the third wave of neuroblast delamination from the ventral neurectoderm. This wave begins during embryonic stage 10 and end during stage 11, and the neuroblasts generally delaminate into the medial and lateral edge of the neuroblast array (Doe, 1992).
Identifier: FBbt:00001393
Synonyms: S3 NB
Parent terms: is a neuroblast
Child terms with annotated genes: neuroblast NB3-1 (9); neuroblast NB4-1 (9); neuroblast NB6-1 (8); neuroblast NB6-4 (10); neuroblast NB1-3 (3); longitudinal glioblast (1)
